Disease: chromosome Xp11.22 duplication syndrome
Species: Homo sapiens
Database: Rat Genome Database disease ontology annotations
Description: A non-syndromic X-linked intellectual disability characterized by moderate intellectual disability and slow speech development that has material basis in duplication of a small region within chromosome Xp11.22 involving both the HSD17B10 and HUWE1 genes.
Identifier: DOID:0112037
Synonyms: MRX17; MRX31; X-linked mental retardation 17; X-linked mental retardation 31; Xp11.22 microduplication syndrome
Parent terms: is a non-syndromic X-linked intellectual disability; is a chromosomal duplication syndrome
Evidence codes: IAGP association of genotype and phenotype

Genes annotated directly (1):
- HUWE1 (HECT, UBA and WWE domain containing E3 ubiquitin protein ligase 1): IAGP from ClinVar; IAGP from ClinVar PMID:25741868; IAGP from ClinVar PMID:28492532
